Glutamate receptor ionotropic kainate 1 (GRIK1)
Therapeutic Target Database, successful target

Gene: GRIK1
Synonyms: Glutamate receptor 5; GluR5 kainate receptor; GluR5; GluR-5; GRIK1; Excitatory amino acid receptor 3; EAA3
Class: Glutamate-gated ion channel
Function: Ionotropic glutamate receptor. L-glutamate acts as an excitatory neurotransmitter at many synapses in the central nervous system. Binding of the excitatory neurotransmitter L- glutamate induces a conformation change, leading tothe opening of the cation channel, and thereby converts the chemical signal to an electrical impulse. The receptor then desensitizes rapidly and enters a transient inactive state, characterized by the presence of bound agonist. May be involved in the transmission of light information from the retina to the hypothalamus.

Drugs by highest clinical status
Approved: Topiramate (antagonist)
Phase 2: LY293558 (modulator); NS 1209 (modulator)
Phase 1: NBQX (inhibitor)
Discontinued in Phase 2: YM-90K (inhibitor)
Investigative: ACET (antagonist); (S)-5-iodowillardiine (agonist); 8-deoxy-neodysiherbaine (agonist); Domoric acid (inhibitor); 2-(3-bromobenzoylamino)-4-chlorobenzoic acid (inhibitor); LY339434 (agonist); LY466195 (antagonist); (2S,4R)-4-(3-Methoxy-3-oxopropyl)glutamic Acid (inhibitor); DIHYDROKAINATE (inhibitor); TQX-173 (inhibitor); ATPA (agonist); UBP-302 (inhibitor); 2S,4R-4-METHYLGLUTAMATE (inhibitor); MSVIII-19 (antagonist); (S)-4-AHCP (agonist); 2-(3-(3-bromophenyl)ureido)-4-chlorobenzoic acid (inhibitor); LY382884 (antagonist); S-ATPO (inhibitor); NS3763 (antagonist); 2,4-epi-neodysiherbaine (antagonist); 2-AMINO-3-(4-HYDROXY-1,2,5-OXADIAZOL-3-YL)PROPIONIC ACID (STRUCTURAL MIX) (inhibitor); UBP310 (antagonist); domoic acid (agonist); dysiherbaine (agonist); DNQX (inhibitor); SYM2081 (agonist); [3H]kainate (agonist); [3H]quisqualate (inhibitor)
